Organism: Candida albicans SC5314
Source: Candida Genome Database phenotype annotations

Genes whose perturbation gives this phenotype (4):
- GLC3 (1,4-alpha-glucan branching enzyme): null, homozygous diploid, classical genetics, mutant has a glycogen biosynthesis defect PMID:36840583
- GSY1 (glycogen (starch) synthase): null, homozygous diploid, classical genetics, mutant has a glycogen biosynthesis defect PMID:36840583
- STP2 (Stp2p): null, homozygous diploid, classical genetics, decreased utilization of amino acids PMID:24626429
- ZCF25 (Zcf25p): null, homozygous diploid, classical genetics, has a growth defect on catechol but not hydroquinone PMID:41060011

Further genes annotated to more specific terms (4):
- HAT1 (histone acetyltransferase catalytic subunit)
- HIR1 (Hir1p)
- SAP2 (Sap2p)
- SAP3 (aspartyl protease SAP3)

Phenotype: nutrient utilization: abnormal
The ability to utilize specified substances as nutrients.
Child terms with annotated genes: nutrient utilization: abnormal (bovine serum albumin) (4)
